# ribosomal small subunit export from nucleus

Organism: Mus musculus
Source: miEAA, miRPathDB GO Biological process mature

microRNAs (3):
mmu-miR-1a-3p, mmu-miR-206-3p, mmu-miR-222-3p
